Organism: Rattus norvegicus
Source: PANTHER Pathway, Enrichment Map gene sets
Note: members projected from human orthologs

Genes (39):
- Plcb3 (phospholipase C beta 3)
- Plcd1 (phospholipase C, delta 1)
- Plcb1 (phospholipase C beta 1)
- Gng7 (G protein subunit gamma 7)
- Gng12 (G protein subunit gamma 12)
- Plcz1 (phospholipase C, zeta 1)
- Gnb5 (G protein subunit beta 5)
- Plcl1 (phospholipase C-like 1)
- Prkca (protein kinase C, alpha)
- Prkcb (protein kinase C, beta)
- Gnb2 (G protein subunit beta 2)
- Prkch (protein kinase C, eta)
- Gna11 (G protein subunit alpha 11)
- Prkcd (protein kinase C, delta)
- Plcg2 (phospholipase C, gamma 2)
- Plce1 (phospholipase C, epsilon 1)
- Gnaq (G protein subunit alpha q)
- Prkcg (protein kinase C, gamma)
- Gng8 (G protein subunit gamma 8)
- Gnb1 (G protein subunit beta 1)
- Plcb2 (phospholipase C, beta 2)
- Plcd4 (phospholipase C, delta 4)
- Gnb4 (G protein subunit beta 4)
- Gngt2 (G protein subunit gamma transducin 2)
- Gng10 (G protein subunit gamma 10)
- Gng11 (G protein subunit gamma 11)
- Prkcq (protein kinase C, theta)
- Gng3 (G protein subunit gamma 3)
- Prkci (protein kinase C, iota)
- Htr2b (5-hydroxytryptamine receptor 2B)
- Plcb4 (phospholipase C, beta 4)
- Htr2c (5-hydroxytryptamine receptor 2C)
- Prkcz (protein kinase C, zeta)
- Plcg1 (phospholipase C, gamma 1)
- Gnb3 (G protein subunit beta 3)
- Gng5 (G protein subunit gamma 5)
- Prkce (protein kinase C, epsilon)
- Htr2a (5-hydroxytryptamine receptor 2A)
- Gna14 (G protein subunit alpha 14)

Pathway: 5HT2 type receptor mediated signaling pathway
Identifier: P04374
